Set: SLC26A4-AS1
Species: Homo sapiens
Database: Enrichr library lncHUB lncRNA Co-Expression
Set type: genes whose expression correlates most with the named gene across public RNA-seq samples
Resource: https://amp.pharm.mssm.edu/lnchub/

Genes (100):
ADCY9, ADIG, AFAP1L2, AFF1, AKT2, B3GNT9, BCAP29, BMP8A, C16orf46, C16orf89, C22orf39, CLIC3, CLN5, CPQ, CRYBG3, CTSB, CYRIA, DIO1, DIO2, DMRT3, DRC11, DUOX1, DUOX2, DUOXA1, EIF2B2,
ENTREP1, ESAM, FAM167A, FOXE1, FRMD3, FSCN2, GOLGA8S, GRIN2C, HHEX, HIRA, HSP90B1, ID4, IFTAP, INPP5J, IPCEF1, ISM1, IYD, KCNAB1, KCNJ16, KHDRBS2, LIPG, LPCAT2, LRRC2, MATN2, MESD,
MT1F, MTCH1, MUC15, NALF2, NKX2-1, NPNT, OR2W3, OTOS, PAX8, PBX3, PDE8B, PEBP1, PEF1, PLPP3, PRTG, PTPN4, REEP5, RIOX2, RSPH6A, SDC2, SELENOV, SEMA3D, SFTA3, SLC25A29, SLC26A4,
SLC26A7, SLC4A5, SNTA1, SORBS2, ST3GAL1, ST6GAL2, SYTL3, TBX22, TG, TMED4, TMEM233, TMEM50B, TMT1A, TPMT, TPO, TRMT9B, TSHR, TXNL1, UST, VSTM4, WDR41, WSCD2, ZBTB2, ZMAT4, ZNF804B
